microRNA set: calcium-dependent protein kinase inhibitor activity (GO:0008427)
Species: Mus musculus
Database: miEAA, GO Annotations indirect mature

microRNAs (8):
mmu-miR-1306-5p, mmu-miR-17-5p, mmu-miR-19b-3p, mmu-miR-301b-3p, mmu-miR-30e-5p, mmu-miR-340-5p, mmu-miR-3473c, mmu-miR-7b-5p
